Gene list: Loss of subcutaneous adipose tissue in limbs
Species: Homo sapiens
Database: Enrichr library DisGeNET
Set type: genes associated with a disease
Resource: https://www.disgenet.org

Genes (9):
PPP1R3A, LMNA, ZMPSTE24, PLIN1, LIPE, CAV1, CAVIN1, CIDEC, PPARG
